Organism: Gallus gallus
Source: Gene Ontology annotations
Aspect: molecular function
Evidence codes: IEA electronic annotation

Genes annotated directly (1):
- BRD3 (bromodomain containing 3): enables, IEA

GO term: histone H3K27cr reader activity
A histone reader that recognizes a histone H3 crotonylated at lysine 27.
Identifier: GO:0140038
Parent terms: is a histone H3 reader activity
